Gene set: Mitochondrial complex V deficiency
Species: Homo sapiens
Database: Enrichr library Rare Diseases GeneRIF Gene Lists
Set type: genes associated with a disease
Resource: https://www.ncbi.nlm.nih.gov/gene/about-generif

Genes (14):
- ATP5F1A (ATP synthase F1 subunit alpha)
- ATP5PF (ATP synthase peripheral stalk subunit F6)
- ATP5PO (ATP synthase peripheral stalk subunit OSCP)
- ATPAF2 (ATP synthase mitochondrial F1 complex assembly factor 2)
- CARS2 (cysteinyl-tRNA synthetase 2, mitochondrial)
- CHCHD10 (coiled-coil-helix-coiled-coil-helix domain containing 10)
- MT-ATP6 (mitochondrially encoded ATP synthase 6)
- MT-ND3 (mitochondrially encoded NADH dehydrogenase 3)
- NARS2 (asparaginyl-tRNA synthetase 2, mitochondrial)
- NDUFS1 (NADH:ubiquinone oxidoreductase core subunit S1)
- SIRT3 (sirtuin 3)
- SUCLG1 (succinate-CoA ligase GDP/ADP-forming subunit alpha)
- TIMM50 (translocase of inner mitochondrial membrane 50)
- TMEM70 (transmembrane protein 70)
